Nebenkern
Drosophila melanogaster, FlyBase phenotype annotations (phenotypic class, or the anatomical structure affected)

Mitochondrial mass which is the result of fusion of mitochondria into one structure, found in developing spermatids. At the onion stage, the Nebenkern consists of a densely packed sphere of tightly packed multiple layers of wrapped mitochondrial membranes, that resembles an onion at cross section. At leaf stage, the Nebenkern unfurls to resemble a spear point or leaf blade, and later at comet stage it elongates and splits into two mitochondrial derivatives.

Identifier: FBbt:00004943
Parent terms: is a cell component; is a male-specific anatomical entity; part of onion stage spermatid

Genes whose perturbation gives this phenotype (77):
- asp (abnormal spindle): asp<1> PMID:11352927; asp<1> PMID:2112454
- bel (belle): bel<neo30> PMID:15572142
- bob: bob<1> PMID:8244010
- bol (boule): bol<1> PMID:8244010
- bond (james bond): bond<Z0165> PMID:15004238; bond<Z5274> PMID:15004238
- brun (brunelleschi): brun<Z0704> PMID:15004238; brun<Z3358> PMID:15004238
- chb (chromosome bows): chb<7> PMID:15240569; chb<8> PMID:15240569
- chic (chickadee): chic<unspecified> PMID:10381388
- cia (ciambella): cia<Z2269> PMID:15004238; cia<Z4674> PMID:15004238
- dbf (doublefault): dbf<1> PMID:8244010
- Det (Deterin): Det<Z2775> PMID:15004238
- dia (diaphanous): dia<Z5930> PMID:15004238; dia<1> PMID:7821209; dia<Z4053> PMID:15004238
- dow (downy): dow<1> PMID:4205818
- Drp1 (Dynamin related protein 1): Drp1<KG03815> (germline clone) PMID:18690063; Drp1<βTub85D.PD> PMID:18799731
- dud (dud): dud<Hb328> PMID:9550716
- emm (emmenthal): emm<1> PMID:8244010
- eRF3 (eukaryotic translation release factor 3): eRF3<63D> PMID:9556329
- Exo84 (Exocyst 84): Exo84<Z4840> PMID:15004238
- fbl (fumble): fbl<00713> PMID:8244010; fbl<1> PMID:8244010; fbl<1> PMID:19602483
- fermata (fermata): fermata<Z5477> PMID:15004238
- fsco (four score): fsco<Z1376> PMID:15004238
- fwd (four wheel drive): fwd<Z0453> PMID:15004238
- fws (four way stop): fws<Z0161> PMID:15004238; fws<Z1201> PMID:15004238
- fzo (fuzzy onions): fzo<1> PMID:9230308; fzo<2> PMID:9230308; fzo<1> (germline clone) PMID:16713954
- ghi (ghiberti): ghi<Z0287> PMID:15004238; ghi<Z1497> PMID:15004238
- Gorab (Golgin, RAB6 interacting): Gorab<WT.Ubq.C-GFP> PMID:29892014
- Grip128 (Grip128): Grip128<352> PMID:16971473
- Grip75 (Grip75): Grip75<175> PMID:16971473
- Grip84 (Gamma-tubulin ring protein 84): Grip84<PG36> PMID:16236791; Grip84<PG36> (supernumerary) PMID:16236791
- gru (gruyere): gru<1> PMID:8244010
- HBS1 (HBS1): HBS1<172> PMID:30824860; HBS1<48> PMID:30824860; HBS1<1> PMID:30824860
- Hsp83 (Heat shock protein 83): Hsp83<e1D> PMID:10049923; Hsp83<08445> PMID:10049923; Hsp83<08445> PMID:8244010; 7 more
- Ipo9 (Importin 9): Ipo9<KO> PMID:33632744
- kl-2 (male fertility factor kl2): kl-2<E6> PMID:6430748
- Klp3A (Kinesin-like protein at 3A): Klp3A<63e4> PMID:10381388
- knon (knotted onions): knon<1400> PMID:28335714
- KrT95D (Krueppel target at 95D): Pacs<Z1610> PMID:15004238
- larp (La related protein): larp<43> PMID:17951964; larp<S003108> PMID:17951964
- milt (milton): milt<92> (germline clone) PMID:18690063
- ms(1)413 (male sterile (1) 413): ms(1)413<3> PMID:407115; ms(1)413<2> PMID:407115; ms(1)413<1> PMID:407115
- ms(1)516 (male sterile (1) 516): ms(1)516<1> PMID:407115
- ms(2)3R (male sterile (2) 3R): ms(2)3R<1> PMID:4622314
- ms(2)43C (male sterile (2)43C): ms(2)43C<00919> PMID:8244010
- ms(2)Fra-15: ms(2)Fra-15<Fra-15> PMID:18405358
- ms(2)Fra-38: ms(2)Fra-38<Fra-38> PMID:18405358
- ms(2)Fra-4: ms(2)Fra-4<Fra-4> PMID:18405358
- ms(3)Z2203: ms(3)Z2203<Z2203> PMID:18405358
- ms(3)Z3741: ms(3)Z3741<Z6027> PMID:18405358; ms(3)Z3741<Z3741> PMID:18405358
- nesd (nessun dorma): nesd<EY08338> PMID:21187330
- nkg (nanking): nkg<3915> PMID:9550716
- nudE (nudE): nudE<39A> PMID:19417004
- Opa1 (Optic atrophy 1): Opa1<s3475> (germline clone) PMID:16713954; Opa1<EY09863> (germline clone) PMID:16713954
- orb2 (orb2): orb2<36> PMID:23209437
- park (parkin): park<1> PMID:16672980
- pbl (pebble): pbl<Z4836> PMID:15004238
- pelo (pelota): pelo<PB60> PMID:30824860; pelo<PA13> PMID:30824860; pelo<1> PMID:8244010
- Pif1A (PFTAIRE-interacting factor 1A): Pif1A<1> PMID:30741974
- Pink1 (PTEN-induced putative kinase 1): Pink1<5> PMID:16672981; Pink1<unspecified> PMID:16672980; Pink1<5> PMID:19118185; 4 more
- polo (polo): polo<1> PMID:9914376; polo<2> PMID:9914376
- porin (porin): porin<A2> PMID:20949033
- Ppcs (Phosphopantothenoylcysteine synthetase): Ppcs<1>
- Rab1 (Rab1): Rab1<Z4144> PMID:15004238
- Rab11 (Rab11): Rab11<93Bi> PMID:17914057
- Rae1 (Rae1): Rae1<Z5584> PMID:23788425
- ref(2)P (refractory to sigma P): ref(2)P<od3> PMID:24157867; ref(2)P<od2> PMID:24157867
- rho-7 (rhomboid-7): rho-7<pΔ1> PMID:16713954; rho-7<CB-0229-3> PMID:16713954
- rux (roughex): rux<9> PMID:8020092
- sau (sauron): sau<Z2217> PMID:15004238
- Sec8 (Secretory 8): Sec8<Z1010> PMID:15004238
- sgo (smeagol): sgo<Z0742> PMID:15004238
- shk (shank): shk<07735> PMID:8244010
- ssp3 (short spindle 3): ssp3<M3> PMID:32527956; ssp3<M1> PMID:32527956
- tbrd-1 (testis-specifically expressed bromodomain containing protein-1): tbrd-1<1> PMID:23213453
- tsr (twinstar): tsr<1> PMID:8522587; tsr<2> PMID:8522587
- vib (vibrator): vib<Z3934> PMID:15004238
- zip (zipper): zip<z2097> PMID:15004238
- Zw10 (Zeste-white 10): Zw10<5> PMID:22685323; Zw10<4> PMID:22685323
